lipopolysaccharide immune receptor activity
Sus scrofa, Gene Ontology annotations

Combining with a lipopolysaccharide and transmitting the signal across the cell membrane to initiate an innate immune response. Lipopolysaccharides (LPS) are major components of the outer membrane of Gram-negative bacteria, making them prime targets for recognition by the immune system.

Identifier: GO:0001875
Synonyms: LPS receptor activity
Parent terms: is a pattern recognition receptor activity
Aspect: molecular function
Evidence codes: IBA biological aspect of ancestor; IEA electronic annotation; ISS sequence or structural similarity

Genes annotated directly (6):
- PTAFR (platelet activating factor receptor): enables, IEA
- SCARB1 (scavenger receptor class B member 1): enables, IEA
- TLR1 (toll like receptor 1): contributes to, IEA
- TLR2 (toll like receptor 2): contributes to, IEA
- TLR4 (toll like receptor 4): enables, IBA; IEA; ISS
- TLR6 (toll like receptor 6): contributes to, IEA
